Organism: Homo sapiens
Source: Probes & Drugs

Targets (4):
- CYP1A2 (cytochrome P450 family 1 subfamily A member 2): biochemical pActivity 5.16
- CYP2C19 (cytochrome P450 family 2 subfamily C member 19): biochemical pActivity 6.52
- CYP3A4 (cytochrome P450 family 3 subfamily A member 4): biochemical pActivity 6.3
- FGFR3 (fibroblast growth factor receptor 3): biochemical pActivity 7.7

Compound: PD134445
